# TBX6

Organism: Homo sapiens
Source: Harmonizome dataset Pathway Commons Protein-Protein Interactions
Set type: interacting protein
Association: protein-protein associations from low-throughput or high-throughput protein-protein interaction data
Measurement: association by data aggregation

T-box 6. This gene is a member of a phylogenetically conserved family of genes that share a common DNA-binding domain, the T-box. T-box genes encode transcription factors involved in the regulation of developmental processes. Knockout studies in mice indicate that this gene is important for specification of paraxial mesoderm structures. [provided by RefSeq, Aug 2008] (NCBI Entrez Gene Database, 6911)

Genes (7):
C1orf94, RBPMS, PRMT1, PSMA3, TOX4, HSFY2, MEOX2

Link: http://www.ncbi.nlm.nih.gov/gene/6911
